GO term: glyceraldehyde-3-phosphate biosynthetic process
Species: Caenorhabditis elegans
Database: Gene Ontology annotations
Description: The chemical reactions and pathways resulting in the formation of glyceraldehyde-3-phosphate, an important intermediate in glycolysis.
Identifier: GO:0046166
Synonyms: glyceraldehyde 3-phosphate biosynthesis; glyceraldehyde 3-phosphate biosynthetic process; glyceraldehyde-3-phosphate anabolism; glyceraldehyde-3-phosphate biosynthesis; glyceraldehyde-3-phosphate formation; glyceraldehyde-3-phosphate synthesis
Parent terms: is a glyceraldehyde-3-phosphate metabolic process; is a aldehyde biosynthetic process; is a organophosphate biosynthetic process; is a carbohydrate derivative biosynthetic process
Aspect: biological process
Evidence codes: IBA biological aspect of ancestor

Genes annotated directly (1):
- tpi-1 (Triosephosphate isomerase): involved in, IBA
